# PPME1

Organism: Homo sapiens
Source: miEAA, NPInter mature

microRNAs (24):
- hsa-miR-1302
- hsa-miR-142-3p
- hsa-miR-185-3p
- hsa-miR-194-3p
- hsa-miR-216a-3p
- hsa-miR-218-1-3p
- hsa-miR-27b-3p
- hsa-miR-299-3p
- hsa-miR-29a-3p
- hsa-miR-30b-3p
- hsa-miR-3138
- hsa-miR-3184-3p
- hsa-miR-3681-3p
- hsa-miR-423-5p
- hsa-miR-4298
- hsa-miR-4306
- hsa-miR-4644
- hsa-miR-485-3p
- hsa-miR-488-3p
- hsa-miR-520f-3p
- hsa-miR-5590-3p
- hsa-miR-636
- hsa-miR-6884-5p
- hsa-miR-877-3p
